# regulation of presynaptic cytosolic calcium levels

Organism: Homo sapiens
Source: Harmonizome dataset SynGO Synaptic Gene Annotations
Set type: biological term
Association: gene-biological terms associations from curated gene annotations
Measurement: association by literature curation

Genes (17):
P2RX1, NCS1, OSBPL2, CNR1, ERC1, KCNH1, ADORA1, P2RY4, P2RY1, SV2B, CDK5, P2RX2, NPY1R, ERC2, NPY, P2RY2, MARCKSL1
